Organism: Nakaseomyces glabratus CBS 138
Source: Gene Ontology annotations
Aspect: molecular function
Evidence codes: IEA electronic annotation

Genes annotated directly (1):
- CAGL0J01375g: enables, IEA

GO term: L-isoleucine transmembrane transporter activity
Enables the transfer of L-isoleucine from one side of a membrane to the other. L-isoleucine is (2R*,3R*)-2-amino-3-methylpentanoic acid.
Identifier: GO:0015188
Parent terms: is a neutral L-amino acid transmembrane transporter activity; is a L-amino acid transmembrane transporter activity; is a branched-chain amino acid transmembrane transporter activity
